# radioulnar synostosis

Organism: Homo sapiens
Source: Harmonizome dataset HPO Gene-Disease Associations
Set type: phenotype
Association: gene-phenotype associations by mapping disease genes to disease phenotypes
Measurement: association by data aggregation

OMIM mapping confirmed by DO. [SN]. (Human Disease Ontology, DOID_9827)

Genes (46):
- A2ML1 (alpha-2-macroglobulin like 1)
- B3GAT3 (beta-1,3-glucuronyltransferase 3)
- B4GALT7 (beta-1,4-galactosyltransferase 7)
- BAZ1B (bromodomain adjacent to zinc finger domain 1B)
- BCOR (BCL6 corepressor)
- BRAF (B-Raf proto-oncogene, serine/threonine kinase)
- CANT1 (calcium activated nucleotidase 1)
- CHSY1 (chondroitin sulfate synthase 1)
- CLIP2 (CAP-Gly domain containing linker protein 2)
- COLEC11 (collectin subfamily member 11)
- DHODH (dihydroorotate dehydrogenase (quinone))
- ELN (elastin)
- ESCO2 (establishment of sister chromatid cohesion N-acetyltransferase 2)
- FGF10 (fibroblast growth factor 10)
- FGFR2 (fibroblast growth factor receptor 2)
- FGFR3 (fibroblast growth factor receptor 3)
- GTF2I (general transcription factor IIi)
- GTF2IRD1 (GTF2I repeat domain containing 1)
- HDAC8 (histone deacetylase 8)
- HOXA11 (homeobox A11)
- HOXD13 (homeobox D13)
- KAT6B (lysine acetyltransferase 6B)
- KRAS (KRas proto-oncogene, GTPase)
- LIMK1 (LIM domain kinase 1)
- LRP4 (LDL receptor related protein 4)
- MASP1 (MBL associated serine protease 1)
- NIPBL (NIPBL cohesin loading factor)
- NRAS (NRAS proto-oncogene, GTPase)
- PIEZO2 (piezo type mechanosensitive ion channel component 2)
- POR (cytochrome p450 oxidoreductase)
- PTPN11 (protein tyrosine phosphatase non-receptor type 11)
- RAD21 (RAD21 cohesin complex component)
- RAF1 (Raf-1 proto-oncogene, serine/threonine kinase)
- RFC2 (replication factor C subunit 2)
- RIT1 (Ras like without CAAX 1)
- SALL4 (spalt like transcription factor 4)
- SETBP1 (SET binding protein 1)
- SF3B4 (splicing factor 3b subunit 4)
- SMC1A (structural maintenance of chromosomes 1A)
- SMC3 (structural maintenance of chromosomes 3)
- SOS1 (SOS Ras/Rac guanine nucleotide exchange factor 1)
- TBL2 (transducin beta like 2)
- TBX22 (T-box transcription factor 22)
- TBX5 (T-box transcription factor 5)
- TWIST1 (twist family bHLH transcription factor 1)
- XYLT1 (xylosyltransferase 1)

Link: http://compbio.charite.de/hpoweb/showterm?id=HP:0002974
